Eccrine porocarcinoma
Homo sapiens, DisGeNET, all sources

UMLS: C1266065
Class: Neoplastic Process

Score below 0.1, mostly text-mined (11):
TP53 HRAS CDKN2A CEACAM5 EGFR PCNA PROM1 YAP1 MAML2 NUTM1 H3P10
